Organism: Sus scrofa
Source: Gene Ontology annotations
Aspect: biological process
Evidence codes: IEA electronic annotation; ISS sequence or structural similarity

Genes annotated directly (3):
- GHSR (growth hormone secretagogue receptor): involved in, IEA; ISS
- PTN (pleiotrophin): involved in, ISS; IEA
- GHRL (ghrelin and obestatin prepropeptide): involved in, IEA; ISS

Genes annotated directly: involved in, IEA (5):
- DCAF13 (DDB1 and CUL4 associated factor 13)
- METTL1 (methyltransferase 1, tRNA methylguanosine)
- PARP2 (poly(ADP-ribose) polymerase 2)
- TPPP3 (tubulin polymerization promoting protein family member 3)
- VDR (vitamin D receptor)

GO term: decidualization
The cellular and vascular changes occurring in the endometrium of the pregnant uterus just after the onset of blastocyst implantation. This process involves the proliferation and differentiation of the fibroblast-like endometrial stromal cells into large, polyploid decidual cells that eventually form the maternal component of the placenta.
Identifier: GO:0046697
Synonyms: decidual cell reaction
Parent terms: is a developmental process involved in reproduction; is a tissue development; is a animal gross anatomical part developmental process; part of maternal placenta development
